Transcription factor: ZNF266 (zinc finger protein 266)
Species: Homo sapiens
Database: TransmiR v3, ChIP-seq

Level 1: binding at a predicted promoter (3):
hsa-mir-12136 hsa-mir-8089 hsa-mir-4761

Level 2: binding at a promoter supported by high-throughput data (2):
- hsa-mir-6889
- hsa-mir-6866
